GO term: cerebellar Purkinje cell differentiation
Species: Gallus gallus
Database: Gene Ontology annotations
Description: The process in which neuroblasts acquire specialized structural and/or functional features that characterize the mature cerebellar Purkinje cell. Differentiation includes the processes involved in commitment of a neuroblast to a Purkinje cell fate. A Purkinje cell is an inhibitory GABAergic neuron found in the cerebellar cortex that projects to the deep cerebellar nuclei and brain stem.
Identifier: GO:0021702
Parent terms: is a cell differentiation in hindbrain; is a central nervous system neuron differentiation; is a GABAergic neuron differentiation; part of cerebellar Purkinje cell layer formation
Aspect: biological process
Evidence codes: IBA biological aspect of ancestor; IEA electronic annotation; ISS sequence or structural similarity

Genes annotated directly (5):
- CEND1 (cell cycle exit and neuronal differentiation 1): involved in, IBA
- FAIM2 (Fas apoptotic inhibitory molecule 2): involved in, IEA
- AGTPBP1 (ATP/GTP binding protein 1): involved in, ISS
- FOXP2 (forkhead box P2): involved in, IEA
- LHX1 (LIM homeobox 1): involved in, ISS
